RP11-317J10.2
Homo sapiens, LncTarD

Positively regulated targets (1):
- CCND1 (cyclin D1): Colorectal cancer, cell growth(+);cell invasion(+); PMID 29073791
